Transcription factor: HOXC11 (homeobox C11)
Species: Homo sapiens
Database: ChEA3 tissue library, heart
Content: genes co-expressed with the factor in samples of this tissue

Co-expressed genes (300):
HOXD11, LHFPL3, DEFB1, PCMTD1P7, RPL23AP31, ST13P12, OR7E35P, KMO, GSTA3, MAGEA3, CRH, NAP1L1P3, DEFA6, RPL12P13, CLUL1, RPL23AP61, CTD-2302E22.1, ZNF736P9Y, RPS6P22, OXGR1, TOMM20L, HOXC9, SLC13A1, RP11-356M20.2, CCDC74BP1,
RPL10AP6, SST, DMRTA2, SH2D7, RP1-296G17.3, RP11-758I14.3, RPL31P63, RP11-341N2.5, PITX1, RPL23AP38, DMRT3, CST4, CATSPERH, TTC22, NUCKS1P1, HOXA13, DPPA3, HPCA, RPL37A, CIMIP2A, RPS23, HOXA10, CLDN22, DLX6, RSPO2,
GS1-309P15.4, NKAIN4, GPR83, SLC30A8, GPR87, GS1-393G12.13, RPS19, DPP10, B3GNT4, GTF2IRD1P1, TBCAP1, RPL31P11, AC009245.3, AC005795.1, KAAG1, FSCN3, SNX6P1, RP11-179A10.2, APOC1P1, DEGS2, UNC93A, CTC-281F24.2, ATP6V1C2, DDTL, SDR16C5,
RNASEK-C17orf49, RP11-112J1.1, FOXQ1, TNFSF15, NEUROD1, ZBED2, RPS2P7, MC5R, HOXD13, EME1, CXCL14, RSPH9, EIF5AL1, TFAP2A, NACA4P, MMACHC, CLEC1B, DLX5, B3GAT2, RP11-366M4.1, ERN2, MED15P9, RBM43P1, MTATP8P1, CAPN12,
RP3-393E18.1, BCO1, CTD-2192J16.22, TPM4P1, EGFL6, C5orf63, RP11-290O12.1, RPL23AP57, RPL17-C18orf32, GPR37L1, AC133965.1, RPL5P34, GPR62, RPLP1, CABP7, FBXL21P, SNX22, KRT18P11, RP11-297L17.6, CLDN10, LYPD4, RP11-529J17.3, SLC19A1, XAGE2, AC009502.1,
P2RY11, KLLN, HPGD, PAGE4, GATC, C1orf56, CCDC152, CNTD1, CENATAC, P2RX5-TAX1BP3, BRF2, PDZD7, PABPC3, S100Z, RP11-1099M24.7, RP11-315D16.2, RP11-468E2.2, RAD9A, RP11-38O23.4, FOXP3, RBMX2P3, ATP12A, RP11-849F2.10, TVP23A, RP11-400K9.1,
NKAIN3, RP11-312J18.5, CENPW, RP1-190J20.2, RP11-350G24.2, PCDH11Y, USP9YP4, AL928654.7, KCNJ16, RPS7P11, POU5F1B, RPS27A, LDLRAD2, PROSER2, RP1-292B18.1, DMRT1, RPS28, BLACE, KCNJ15, SNRPB2, SYCP3, BCL11B, RP11-329N22.2, EMX1, FAM133DP,
DOC2A, CMTM7, GLCCI1, S100A14, XCL1, RPS14, HOXA5, CH507-9B2.2, RP11-734E19.1, RP11-972K6.1, RP11-561B11.2, CTD-2062F14.2, PRICKLE4, SOWAHA, NR1I3, FGF20, PIWIL2, HMGB1P47, LRRC4C, RPL21P134, PDGFA, CTSE, TBCA, AMZ2P1, RPL34,
RPL38, NECTIN4, GGACT, CALY, PRAC1, HMGB1P5, RP3-423B22.5, SPAG8, GRIN3B, SYCE1L, C2orf15, TXNDC17, PFDN4, H3-5, RNF39, NUDT17, SNRPF, RPL12P17, AC144838.3, RP11-804M7.1, LRRC75A, PLAC8, RP11-179H18.5, TREH, BEX5,
TTC29, EGFL8, RPS2P55, RPL36A, RP11-706O15.8, NLRP8, NOG, CLVS1, TMEM229A, GCC1, RPA3, RPSAP48, AC097523.1, AP000568.2, SLC6A15, MCMDC2, CHRM3, EIF2AP4, KIAA1210, ERP27, ECEL1P2, SCML2P1, AGBL5, TNP1, OR7E163P,
WNT16, RPL31, FAM181B, RPL35A, C8orf74, SPDYA, RPL37, FGFBP1, A1CF, DAQB-143M3.10, TMEM92, FGF23, MARVELD2, NODAL, SNRPG, CTB-96E2.2, HMGN1P38, GATA3, GSTA2, TFPI2, BOLA2, PSMC1P10, FUNDC2P2, RP11-215A21.2, OR8B7P,
RP11-956J14.2, EPSTI1, HOXD10, RP11-700P18.2, NEUROD2, FAUP1, KCTD19, SRSF12, SUPT3H, HOXB5, KCNH8, RP11-367E12.4, BMPR1B, RPL23P10, SLC4A5, RPS26, RPS6KA6, PHLDA2, CETN3, ST13P18, SACK1A, RPS3AP46, RP11-51L5.2, XXBAC-BCX105D18.9, TRMT112
